# immune effector process

Organism: Bos taurus
Source: Gene Ontology annotations
Aspect: biological process
Evidence codes: IEA electronic annotation

Any process of the immune system that executes a component of an immune response. An effector immune process takes place after its activation.

Genes annotated directly: involved in, IEA (4):
- ICAM1 (intercellular adhesion molecule 1)
- ICAM3 (intercellular adhesion molecule 3)
- MPO (myeloperoxidase)
- TYROBP (transmembrane immune signaling adaptor TYROBP)

Further genes annotated to more specific terms (204):
F2RL1, LOC781948, FCER1G, VAMP7, C5, KMT2A, A0A3Q1LPD3, TREM1, CD46, C1R, FCN1, LOC783508, IFNW1, A0A3Q1NAG4, ULBP17, C1QA, IFNB1, C2, C1S, SEMA4A, COLEC11, KIT, CD40, ARL8B, STXBP3,
CRACR2A, CD70, CHGA, LOC112447878, WDR1, LOC100336795, IFNT2, KMT2E, KRT1, ZP3, NBN, PLXNA1, PRF1, HMGB1, MYB, CD81, P07348, STAT3, GNAQ, SYK, FCGR1A, LOC523509, CYBC1, CLU, CD8A,
CARD9, A0A3Q1M667, C3, MFNG, PYCARD, C8G, PHF14, MBL2, CD244, ULBP21, IL6, CD180, MASP2, GPR15LG, VAMP8, INFAF, GPR183, LOC514978, G3X7K3, G3N148, LOC519737, DNASE1, IFNAB, GZMK, LOC513869,
NOTCH2, LOC100336868, STX11, TREM2, GRN, CTSH, C7, DYSF, G3MXG6, MTOR, IFNAA, ULBP13, NFKBIZ, IFNB2, LOC101905403, AIRE, CCL3, IL2, CEBPG, VAV1, LOC616002, IFN-TAU, G3N1H5, IFNAD, GNAI1,
TRAF3IP2, CFH, RNF8, CD226, GRB2, LOC784525, IFN-tau-c1, SLC11A1, HCST, EMP2, KLRC1, IFNE, IRF4, LOC100848575, ELANE, NECTIN2, LY9, TBX21, FCGR2A, C1QB, A0AAA9SGM6, CLNK, JAG1, CD19, GRP,
SERPINB9, LYST, LOC783912, SEMA6D, TCIM, S100A12, RAB44, ST3GAL1, IFNG, PCYOX1L, LFNG, MYO1G, CX3CR1, IFNK, CFD, C9, PTK2B, DOCK2, LOC104968484, NR4A3, IFNT3, C4BPA, IL21, EOMES, A0A3Q1M3L6,
A0A3Q1LKV0, DOCK10, LOC132345931, ITGAL, IFNAH, PLCG2, PIK3CB, C6, IFNAG, A0A3Q1LPG0, S100A13, MBL1, KLRD1, TNFSF18, RNF168, NKG2C, FCGR2B, CORO1A, LOC523244, SCN11A, C4A, ENPP3, CD74, TMEM98, RAB37,
IFNB3, NKG7, DLL1, LOC112445660, LOC618947, CFB, PLEKHM2, IRF8, C4B, POU2AF1, BATF, SBNO2, NMI, LBP, MASP1, STXBP2, FCGR3A, DNASE1L3, KIF5B, IL10, MSH2, CFI, G3N2K2, IFNAC, EXOSC3,
JAGN1, IFI35, C8A, IRAK4

Identifier: GO:0002252
Parent terms: is a immune system process
Child terms with annotated genes: cell activation involved in immune response (112); immune complex clearance (1); leukocyte mediated immunity (98); respiratory burst involved in defense response (1); complement activation (30); opsonization (2); leukocyte degranulation (20)
